hsa-miR-199b-5p
Homo sapiens, Harmonizome dataset TargetScan Predicted Nonconserved microRNA Targets

Link: http://www.targetscan.org/cgi-bin/targetscan/vert_70/targetscan.cgi?mirg=hsa-miR-199b-5p
Set type: microRNA
Association: target gene-microRNA associations predicted using nonconserved miRNA seed sequences
Measurement: association by computational motif search

Genes (313):
GFRAL, CYP51A1, OPTN, USPL1, BLTP1, KCNV1, C1QL3, HBS1L, ZFAND4, ZNF563, TAFA2, ZNF479, POTEF, ARL14EP, IGFBP1, TLDC2, MRPS18C, MRPL30, TSPYL1, LOC100506688, CLEC2D, MCTP1, ZNF492, CYP7B1, ZNF700,
DCAF8L1, HK2, ZNF98, VPS41, BPIFC, BEAN1, GAS2L2, GHITM, ZNF419, RSPH4A, ZNF440, SMLR1, FCAMR, ZNF558, FBXO30, ZNF773, ZNF776, ZNF439, CYB561, CD83, CRB1, ELP6, CCPG1, AP1S2, CLDN22,
GBP1, DCLK1, ZNF215, TMPRSS5, MUC21, APLNR, POU3F2, GRTP1, ZNF582, FKBP11, SLC1A5, ZNF586, NMNAT3, KLHL32, KLK7, ZNF418, OTULINL, SART3, ZNF844, ZNF763, SLC7A6, FGFBP2, COMT, PDPN, AKR1C2,
BHMT, RCSD1, SMC4, TXNDC12, PDE4DIP, ZNF611, SYTL4, NEU3, FABP2, FAM216B, HHIPL2, KCNK15, DTNBP1, ZNF468, FBXO4, ZNF814, CCDC15, KNG1, MCIDAS, IL36B, ZNF845, DOCK8-AS1, SPDYE6, ZNF701, CCDC152,
OPA3, BEND7, MGLL, HAUS5, XIRP1, FCRL6, CD207, FAM161B, RBM47, HECTD3, ZNF761, WDCP, HCCS, LAGE3, HDDC2, GALE, CAVIN2, MCTP2, C1orf21, ZNF615, SLC24A4, RPUSD3, ANKFY1, JKAMP, B3GALNT2,
CDH17, AAGAB, SLC10A4, RXRB, RTP4, SLC35A2, GPR39, IFT70A, CCDC32, UBE2D4, BTRC, VMA21, STAC, MRPL19, CARHSP1, RNF207, PEX3, EFHC2, ZNF594, MCUR1, NFS1, ZNF589, TBC1D5, A2ML1, POM121C,
ABCC6, KL, NT5C3A, FXYD3, STRIP2, TMEM220, GPRASP1, HMGA2, ANO10, B3GALT1, PLA2G15, RCOR3, SERPINA5, EEF1A1, ACP4, TXLNB, USP29, ZNF792, EPAS1, SLC25A13, VSIG4, SLAMF1, DUSP14, ADAP2, PIGS,
CHD7, PRR35, ATP6V1C2, CCDC174, NLRC3, TET2, ALG1, CTSL, TRMT44, DBF4, P3H2, TNFRSF21, LIMS3, LIMS4, LYG2, TESPA1, KCTD16, RAB12, XAF1, MICAL3, SEC22C, CTTNBP2NL, AADAT, PIGB, H2AZ2,
CHN2, ZNF19, GNG5, IP6K3, ACHE, CABLES2, LTB4R2, ESPN, ARHGEF28, BAAT, NXT2, ROGDI, ZNF347, NPY2R, B3GNT3, SARM1, ARHGEF10, EDNRB, CRCT1, CENPP, MUC17, ITGA8, ZNF117, RPL36A, ATP9A,
ZNF425, ENTPD7, RBMX, C1QTNF6, DMRT1, MAGI2, HSPA9, MEIS2, LIPG, MED4, GNS, CHRM1, FUBP1, ZNF816-ZNF321P, BMP3, CTU2, GRAMD2A, RARA, RTL8C, MRPS35, RAB11FIP1, ENO3, RPAP2, C2CD4A, ZNF70,
SPCS2, SEMA4D, NOM1, BKGD, ATP6V1D, ZNF780A, KDM3B, FOXI1, GRIP1, NLRP7, AKAP1, SESN1, FGD3, SCNN1G, IL12RB2, RRP15, MINK1, SPTB, ANKRD33B, GABPB1, WHAMM, C8orf33, DNAH7, KCP, TEP1,
MIR646HG, IDS, TNK1, MAP7D2, TMEM44, ZNF704, RASGRP3, GZMB, VCF2, ABCC3, FEN1, KCNH2, CCT6A, SNED1, PARP8, MTMR2, GJB3, RPS10-NUDT3, OSBPL8, PLEK2, SUGCT, NUDT3, FNTB, CHODL, STAM,
CAP1, FDX1, FGF11, CHURC1-FNTB, TPCN1, RAP1A, NYNRIN, ZNF81, CDC7, KANSL1L, TCHH, PTCHD1, ATXN3
